Organism: Homo sapiens
Source: Rat Genome Database disease ontology annotations
Evidence codes: IDA direct assay; IEP expression pattern; IMP mutant phenotype; ISO sequence orthology

Genes annotated directly (23):
- AGTR1 (angiotensin II receptor type 1): ISO PMID:11877468
- ALDH1A2 (aldehyde dehydrogenase 1 family member A2): ISO PMID:26315408
- CS (citrate synthase): ISO PMID:571116
- CSF2 (colony stimulating factor 2): ISO PMID:16648859
- CSF3 (colony stimulating factor 3): treatment, IDA PMID:16224058; IDA PMID:23294128
- DLL4 (delta like canonical Notch ligand 4): ameliorates, IDA PMID:35301145; ISO PMID:22252294 | exacerbates, ISO PMID:20508179
- EPO (erythropoietin): treatment, IDA PMID:23294128
- ETV2 (ETS variant transcription factor 2): ameliorates, IDA PMID:28424975; IDA PMID:28466428; ISO PMID:32075417 | exacerbates, ISO PMID:26586661; ISO PMID:28424975
- FGFR1 (fibroblast growth factor receptor 1): treatment, ISO PMID:25388665
- GRK2 (G protein-coupled receptor kinase 2): treatment, ISO PMID:26604244
- HGF (hepatocyte growth factor): treatment, IDA PMID:15238569
- HIF1A (hypoxia inducible factor 1 subunit alpha): ISO PMID:17522350
- HMOX1 (heme oxygenase 1): ISO PMID:12593860
- ITGAM (integrin subunit alpha M): IEP PMID:20816321
- ITGAV (integrin subunit alpha V): ISO PMID:15750161
- MIR126 (microRNA 126): ameliorates, ISO PMID:29242072; ISO PMID:35151721
- MIR210 (microRNA 210): severity, ISO PMID:31878120
- NOS3 (nitric oxide synthase 3): IMP PMID:12171788 | treatment, ISO PMID:19080171; ISO PMID:28979692
- PECAM1 (platelet and endothelial cell adhesion molecule 1): ISO PMID:21940947; ISO PMID:22369073
- PPBP (pro-platelet basic protein): IEP PMID:30638058
- PTGIS (prostaglandin I2 synthase): treatment, IMP PMID:12586736; IMP PMID:14568901; ISO PMID:19344900
- PTPN1 (protein tyrosine phosphatase non-receptor type 1): ISO PMID:18451337
- VEGFA (vascular endothelial growth factor A): treatment, ISO PMID:23562340

Disease: limb ischemia
An ischemia that is characterized by low blood supply to tissues in the limb due to interruption in the arterial blood supply.
Identifier: DOID:0050852
Parent terms: is a ischemia
